Narrow nose
Homo sapiens, Human Phenotype Ontology gene annotations

Interalar distance more than 2 SD below the mean for age, or alternatively, an apparently decreased width of the nasal base and alae.

Identifier: HP:0000460
Synonyms: Decreased nasal breadth; Decreased nasal width; Thin nose
Parent terms: is a Abnormal nasal morphology

Genes with this phenotype in their diseases (30):
- ABL1 (ABL proto-oncogene 1, non-receptor tyrosine kinase): congenital heart defects and skeletal malformations syndrome (OMIM:617602)
- ACP5 (acid phosphatase 5, tartrate resistant): Spondyloenchondrodysplasia with immune dysregulation (OMIM:607944)
- CARS1 (cysteinyl-tRNA synthetase 1): microcephaly, developmental delay, and brittle hair syndrome (OMIM:618891, 2/4)
- CCNQ (cyclin Q): syndactyly-telecanthus-anogenital and renal malformations syndrome (OMIM:300707)
- COL5A1 (collagen type V alpha 1 chain): Multifocal Fibromuscular Dysplasia (OMIM:619329, 3/6)
- DDR2 (discoidin domain receptor tyrosine kinase 2): warburg-cinotti syndrome (OMIM:618175, 6/6)
- ERCC6 (ERCC excision repair 6, chromatin remodeling factor): Cockayne syndrome type 3 (ORPHA:90324, occasional)
- ERCC8 (ERCC excision repair 8, CSA ubiquitin ligase complex subunit): Cockayne syndrome type 3 (ORPHA:90324, occasional)
- EYA1 (EYA transcriptional coactivator and phosphatase 1): Otofaciocervical Syndrome 1 (OMIM:166780)
- FBN1 (fibrillin 1): progeroid and marfanoid aspect-lipodystrophy syndrome (OMIM:616914, 1/1)
- FGFR2 (fibroblast growth factor receptor 2): Saethre-Chotzen syndrome (OMIM:101400)
- GJA1 (gap junction protein alpha 1): oculodentodigital dysplasia (OMIM:164200); oculodentodigital dysplasia, autosomal recessive (OMIM:257850)
- HYOU1 (hypoxia up-regulated 1): granulocytopenia with immunoglobulin abnormality (OMIM:233600, 1/1)
- LMNA (lamin A/C): dilated cardiomyopathy-hypergonadotropic hypogonadism syndrome (OMIM:212112, 1/1)
- MED12 (mediator complex subunit 12): intellectual developmental disorder, X-linked, syndromic, Lujan-Fryns type (OMIM:309520, 4/7)
- PDGFRB (platelet derived growth factor receptor beta): acroosteolysis-keloid-like lesions-premature aging syndrome (OMIM:601812)
- POLE (DNA polymerase epsilon, catalytic subunit): intrauterine growth retardation, metaphyseal dysplasia, adrenal hypoplasia congenita, genital anomalies, and immunodeficiency (OMIM:618336)
- POLR3A (RNA polymerase III subunit A): Wiedemann-Rautenstrauch syndrome (OMIM:264090, 1/3)
- PYCR1 (pyrroline-5-carboxylate reductase 1): autosomal recessive cutis laxa type 2B (OMIM:612940, 4/4)
- RNU4-2 (RNA, U4 small nuclear 2): neurodevelopmental disorder with hypotonia, brain anomalies, distinctive facies, and absent language (OMIM:620851, 2/50)
- RNU4ATAC (RNA, U4atac small nuclear): Roifman syndrome (OMIM:616651, 6/6)
- SATB2 (SATB homeobox 2): chromosome 2q32-q33 deletion syndrome (OMIM:612313)
- SCARF2 (scavenger receptor class F member 2): Van den Ende-Gupta syndrome (ORPHA:2460, frequent); van den Ende-Gupta syndrome (OMIM:600920, 2/2)
- SLC26A2 (solute carrier family 26 member 2): Diastrophic dysplasia (ORPHA:628, occasional)
- SMC1A (structural maintenance of chromosomes 1A): developmental and epileptic encephalopathy, 85, with or without midline brain defects (OMIM:301044, 1/1)
- TGDS (TDP-glucose 4,6-dehydratase): Catel-Manzke syndrome (OMIM:616145, 1/5)
- TM2D3 (TM2 domain containing 3): neurocardiorenal malformation syndrome (OMIM:621379, 1/1)
- TP63 (tumor protein p63): Rapp-Hodgkin syndrome (OMIM:129400)
- TRRAP (transformation/transcription domain associated protein): developmental delay with or without dysmorphic facies and autism (OMIM:618454)
- TWIST1 (twist family bHLH transcription factor 1): Saethre-Chotzen syndrome (OMIM:101400); Robinow-Sorauf syndrome (OMIM:180750)

Genes in whose patients this phenotype was looked for and not seen (1):
- NDC1 (NDC1 transmembrane nucleoporin): neurodevelopmental disorder with achalasia, polyneuropathy, and alacrima (OMIM:621328, 0/4)
